# amino acid import

Organism: Candida albicans SC5314
Source: Gene Ontology annotations
Aspect: biological process
Evidence codes: IGI genetic interaction; IMP mutant phenotype

The directed movement of amino acids into a cell or organelle.

Genes annotated directly (2):
- CSH3 (Csh3p): acts upstream of or within, IMP PMID:14756779
- STP2 (Stp2p): acts upstream of or within, IGI with CGD:CAL0003274 PMID:16227594; IMP PMID:16227594

Identifier: GO:0043090
Synonyms: amino acid uptake
Parent terms: is a amino acid transport
